ZNF319 (Homo sapiens): relations recorded in curated interaction databases

ZNF319 interacts with ARHGAP24 (BioGRID) [PMID 36168627]; BEGAIN (IntAct/BioGRID) [PMID 32296183]; C8orf34 (BioGRID) [PMID 32296183]; CYSRT1 (IntAct/BioGRID) [PMID 32296183]; DVL3 (IntAct/BioGRID) [PMID 32296183]; GRAP2 (IntAct/BioGRID) [PMID 32296183]; H4C1 (BioGRID) [PMID 30804502]; H4C11 (BioGRID) [PMID 30804502]; H4C12 (BioGRID) [PMID 30804502]; H4C13 (BioGRID) [PMID 30804502]; H4C14 (BioGRID) [PMID 30804502]; H4C15 (BioGRID) [PMID 30804502]; H4C16 (BioGRID) [PMID 30804502]; H4C2 (BioGRID) [PMID 30804502]; H4C3 (BioGRID) [PMID 30804502]; H4C4 (BioGRID) [PMID 30804502]; H4C5 (BioGRID) [PMID 30804502]; H4C6 (BioGRID) [PMID 30804502]; H4C8 (BioGRID) [PMID 30804502]; H4C9 (BioGRID) [PMID 30804502]; KLF15 (IntAct/BioGRID) [PMID 35140242]; KRT34 (IntAct/BioGRID) [PMID 32296183]; KRT40 (IntAct/BioGRID) [PMID 32296183]; KRTAP10-6 (IntAct/BioGRID) [PMID 32296183]; KRTAP10-8 (IntAct/BioGRID) [PMID 32296183].
ZNF319 interacts with KRTAP10-9 (IntAct/BioGRID) [PMID 32296183]; KRTAP13-3 (IntAct/BioGRID) [PMID 32296183]; NBPF19 (BioGRID) [PMID 32296183]; NOTCH2NLA (BioGRID) [PMID 32296183]; NOTCH2NLC (IntAct) [PMID 32296183]; PIAS2 (IntAct/BioGRID) [PMID 32296183]; PLEKHG4 (IntAct/BioGRID) [PMID 32296183]; POU6F2 (IntAct/BioGRID) [PMID 32296183]; RNF4 (IntAct/BioGRID) [PMID 29180619, 32296183]; TRIM41 (IntAct/BioGRID) [PMID 32296183]; VIRMA (BioGRID) [PMID 29507755]; VWC2 (IntAct/BioGRID) [PMID 32296183]; ZNF343 (IntAct/BioGRID) [PMID 32296183].